Organism: Mus musculus (genes given as human orthologs)
Source: Harmonizome dataset MPO Gene-Phenotype Associations
Set type: phenotype
Association: gene-phenotype associations from phenotyping studies of knockout mice
Measurement: association by various assays depending on phenotype

Genes (111):
ABCC4, ADA, ADAM17, AGPAT2, AGR2, ALPL, ANGPT2, ATG16L1, B4GALT1, BCAM, BCL2, BCR, BRCA1, BSCL2, CA2, CA9, CBFA2T2, CD36, CDKN1C, CDX2, CELSR3, CFTR, CLCN3, CLDN15, CRB3,
CTNNB1, CTSD, CX3CR1, E2F4, ENPP7, EP300, EPCAM, ERCC5, EZR, FEN1, FERMT1, FGF9, FHIT, FOXL1, GDNF, GPX1, HPRT1, HR, HTR2A, ICOS, ID2, IGF2BP1, IHH, IL6ST, INPP5D,
IREB2, KIT, KL, KLF5, LIPA, MAN2C1, MANBA, MCM2, MERTK, MNX1, MYC, MYO1A, NFIX, NKX2-3, NOS1, NRIP1, PAX7, PDGFA, PDGFC, PDX1, PITX2, PLG, PPARGC1A, PTGS1, PTK6,
PYGO2, RAB8A, RC3H1, RECQL4, RET, RUNX1T1, SAV1, SEC23B, SGPL1, SHH, SLC12A2, SLC22A4, SLC51A, SLC5A1, SLC9A8, SMAD4, SMTN, SOAT2, SPDEF, SPINK1, STK11, STX2, TCF7L2, TDP2, TFF1,
TGFB2, TGFB3, THRA, TIE1, TLX2, TNS3, TOX, TP73, TXNIP, WASF1, YIPF6

Gene list: abnormal small intestine morphology
any structural anomaly of the portion of the digestive tube between the stomach and the cecum, consisting of the duodenum, ileum and jejunum (Mammalian Phenotype Ontology, MP_0000496)
Link: http://www.informatics.jax.org/searches/Phat.cgi?id=MP:0000496
